Organism: Homo sapiens
Source: Alliance of Genome Resources disease annotations
Evidence codes: IAGP association of genotype and phenotype; IEA electronic annotation; IEP expression pattern

Associated genes (3):
- FUS (FUS DNA/RNA binding protein): implicated, IAGP PMID:20332486
- IL22 (interleukin 22): implicated via orthology, IEA based on Il22 (Mmu)
- MIR155 (microRNA 155): marker, IEP PMID:28036291

Further genes annotated to more specific terms (1):
- DDIT3 (DNA damage inducible transcript 3)

Disease: liposarcoma
A connective tissue cancer that arises in fat cells in deep soft tissue retroperitoneum and the extremities.
Identifier: DOID:3382
Synonyms: lipomatous cancer; liposarcomas; malignant lipomatous tumor; malignant tumor of Adipose tissue
Parent terms: is a sarcoma; is a connective tissue cancer; is a Adipose Tissue Neoplasms
Child terms with annotated genes: myxoid liposarcoma (1)
